# Bailey-Bloch congenital myopathy

Organism: Homo sapiens
Source: GenCC gene-disease validity submissions

Genes (1):
- STAC3 (SH3 and cysteine rich domain 3): moderate (autosomal recessive, Ambry Genetics); definitive (autosomal recessive, ClinGen) PMID:23626854 PMID:23736855; strong (autosomal recessive, Labcorp Genetics (formerly Invitae)) PMID:23736855 PMID:28411587; supportive (autosomal recessive, Orphanet) PMID:23736855; 2 more

Identifier: MONDO:0009722
